# hsa-miR-602

Organism: Homo sapiens
Source: Harmonizome dataset TargetScan Predicted Nonconserved microRNA Targets
Set type: microRNA
Association: target gene-microRNA associations predicted using nonconserved miRNA seed sequences
Measurement: association by computational motif search

microRNA 602. microRNAs (miRNAs) are short (20-24 nt) non-coding RNAs that are involved in post-transcriptional regulation of gene expression in multicellular organisms by affecting both the stability and translation of mRNAs. miRNAs are transcribed by RNA polymerase II as part of capped and polyadenylated primary transcripts (pri-miRNAs) that can be either protein-coding or non-coding. The primary transcript is cleaved by the Drosha ribonuclease III enzyme to produce an approximately 70-nt stem-loop precursor miRNA (pre-miRNA), which is further cleaved by the cytoplasmic Dicer ribonuclease to generate the mature miRNA and antisense miRNA star (miRNA*) products. The mature miRNA is incorporated into a RNA-induced silencing complex (RISC), which recognizes target mRNAs through imperfect base pairing with the miRNA and most commonly results in translational inhibition or destabilization of the target mRNA. The RefSeq represents the predicted microRNA stem-loop. [provided by RefSeq, Sep 2009] (NCBI Entrez Gene Database, 693187)

Genes (123):
- FANCA (FA complementation group A)
- ORMDL1 (ORMDL sphingolipid biosynthesis regulator 1)
- KMT5B (lysine methyltransferase 5B)
- RASGRP2 (RAS guanyl releasing protein 2)
- MTF2 (metal response element binding transcription factor 2)
- TMEM229A (transmembrane protein 229A)
- GNG2 (G protein subunit gamma 2)
- C5AR1 (complement C5a receptor 1)
- SEMG1 (semenogelin 1)
- SLC6A11 (solute carrier family 6 member 11)
- NRCAM (neuronal cell adhesion molecule)
- CFAP251 (cilia and flagella associated protein 251)
- RAB11FIP4 (RAB11 family interacting protein 4)
- B3GNT9 (UDP-GlcNAc:betaGal beta-1,3-N-acetylglucosaminyltransferase 9)
- SMOC1 (SPARC related modular calcium binding 1)
- WSCD2 (WSC domain sialate O sulfotransferase 2)
- KLHL24 (kelch like family member 24)
- KCNJ14 (potassium inwardly rectifying channel subfamily J member 14)
- BMERB1 (bMERB domain containing 1)
- AXIN1 (axin 1)
- ORMDL3 (ORMDL sphingolipid biosynthesis regulator 3)
- PTPRS (protein tyrosine phosphatase receptor type S)
- PGCKA1 (PDCD10 and GCKIII kinases associated 1)
- TMPRSS3 (transmembrane serine protease 3)
- NTSR1 (neurotensin receptor 1)
- SPIRE1 (spire type actin nucleation factor 1)
- JPH2 (junctophilin 2)
- FXYD7 (FXYD domain containing ion transport regulator 7)
- SH3PXD2B (SH3 and PX domains 2B)
- FMNL3 (formin like 3)
- TP53BP2 (tumor protein p53 binding protein 2)
- TMEM119 (transmembrane protein 119)
- SLC35E2B (solute carrier family 35 member E2B)
- ZNF33B (zinc finger protein 33B)
- MTUS2 (microtubule associated scaffold protein 2)
- TESK1 (testis associated actin remodelling kinase 1)
- SYAP1 (synapse associated protein 1)
- SPRED1 (sprouty related EVH1 domain containing 1)
- FAM20B (FAM20B glycosaminoglycan xylosylkinase)
- MOSMO (modulator of smoothened)
- PRDM15 (PR/SET domain 15)
- DTX3 (deltex E3 ubiquitin ligase 3)
- CUX1 (cut like homeobox 1)
- TAL1 (TAL bHLH transcription factor 1, erythroid differentiation factor)
- RABGAP1 (RAB GTPase activating protein 1)
- PIP4K2A (phosphatidylinositol-5-phosphate 4-kinase type 2 alpha)
- TTL (tubulin tyrosine ligase)
- TPBGL (trophoblast glycoprotein like)
- NEDD4L (NEDD4 like E3 ubiquitin protein ligase)
- PDZD4 (PDZ domain containing 4)
- DPF2 (double PHD fingers 2)
- PRMT2 (protein arginine methyltransferase 2)
- ZNF396 (zinc finger protein 396)
- TCF3 (transcription factor 3)
- TMEM260 (transmembrane protein 260)
- DIP2B (DIP2 acetate--CoA ligase B (putative))
- SPRYD7 (SPRY domain containing 7)
- LRRC8B (leucine rich repeat containing 8 VRAC subunit B)
- SART1 (spliceosome associated factor 1, recruiter of U4/U6.U5 tri-snRNP)
- SSR3 (signal sequence receptor subunit 3)
- NPAS2 (neuronal PAS domain protein 2)
- ARHGAP42 (Rho GTPase activating protein 42)
- TSPAN3 (tetraspanin 3)
- ANKRD13A (ankyrin repeat domain 13A)
- C10orf53 (chromosome 10 open reading frame 53)
- CALM1 (calmodulin 1)
- LAMC1 (laminin subunit gamma 1)
- RNPC3 (RNA binding region (RNP1, RRM) containing 3)
- RGL1 (ral guanine nucleotide dissociation stimulator like 1)
- NELL1 (neural EGFL like 1)
- MMP16 (matrix metallopeptidase 16)
- S1PR1 (sphingosine-1-phosphate receptor 1)
- DUSP5 (dual specificity phosphatase 5)
- SLC25A14 (solute carrier family 25 member 14)
- SIAH2 (siah E3 ubiquitin protein ligase 2)
- ADD1 (adducin 1)
- SAP130 (Sin3A associated protein 130)
- MAX (MYC associated transcriptional regulator X)
- IGF2BP1 (insulin like growth factor 2 mRNA binding protein 1)
- IL21R (interleukin 21 receptor)
- CNNM2 (cyclin and CBS domain divalent metal cation transport mediator 2)
- NGRN (neugrin, neurite outgrowth associated)
- POU4F2 (POU class 4 homeobox 2)
- FOXK2 (forkhead box K2)
- RRAGD (Ras related GTP binding D)
- SDK2 (sidekick cell adhesion molecule 2)
- INMT (indolethylamine N-methyltransferase)
- MSR1 (macrophage scavenger receptor 1)
- LGR6 (leucine rich repeat containing G protein-coupled receptor 6)
- ERGIC1 (endoplasmic reticulum-golgi intermediate compartment 1)
- KIF22 (kinesin family member 22)
- ELP3 (elongator acetyltransferase complex subunit 3)
- JAK3 (Janus kinase 3)
- PDK4 (pyruvate dehydrogenase kinase 4)
- CTSH (cathepsin H)
- GCLC (glutamate-cysteine ligase catalytic subunit)
- ARMC10 (armadillo repeat containing 10)
- OPRM1 (opioid receptor mu 1)
- PSG8 (pregnancy specific beta-1-glycoprotein 8)
- MYO16 (myosin XVI)
- LPIN2 (lipin 2)
- KDM4C (lysine demethylase 4C)
- RBP4 (retinol binding protein 4)
- AGO2 (argonaute RISC catalytic component 2)
- CDKN1A (cyclin dependent kinase inhibitor 1A)
- OSBPL5 (oxysterol binding protein like 5)
- FBXL20 (F-box and leucine rich repeat protein 20)
- GPHRA (golgi pH regulator A)
- SYT6 (synaptotagmin 6)
- CLDN19 (claudin 19)
- ERAP1 (endoplasmic reticulum aminopeptidase 1)
- GSTM4 (glutathione S-transferase mu 4)
- GSTM2 (glutathione S-transferase mu 2)
- ARHGAP10 (Rho GTPase activating protein 10)
- APOL1 (apolipoprotein L1)
- GSTM1 (glutathione S-transferase mu 1)
- TRIM46 (tripartite motif containing 46)
- CHL1 (cell adhesion molecule L1 like)
- ASPH (aspartate beta-hydroxylase)
- PARD3 (par-3 family cell polarity regulator)
- GPHRB (golgi pH regulator B)
- RPL28 (ribosomal protein L28)
- HPS1 (HPS1 biogenesis of lysosomal organelles complex 3 subunit 1)

Link: http://www.targetscan.org/cgi-bin/targetscan/vert_70/targetscan.cgi?mirg=hsa-miR-602
